GO term: regulation of hematopoietic stem cell differentiation
Species: Macaca mulatta
Database: Gene Ontology annotations
Description: Any process that modulates the frequency, rate or extent of hematopoietic stem cell differentiation.
Identifier: GO:1902036
Synonyms: regulation of haematopoietic stem cell differentiation; regulation of haemopoietic stem cell differentiation; regulation of hemopoietic stem cell differentiation
Parent terms: is a regulation of hematopoietic progenitor cell differentiation; is a regulation of stem cell differentiation
Regulates: regulates hematopoietic stem cell differentiation
Child terms with annotated genes: negative regulation of hematopoietic stem cell differentiation (3); positive regulation of hematopoietic stem cell differentiation (1)
Aspect: biological process
Evidence codes: IEA electronic annotation

Genes annotated directly: involved in, IEA (5):
- EIF2AK2 (eukaryotic translation initiation factor 2 alpha kinase 2)
- YTHDF2 (YTH N6-methyladenosine RNA binding protein F2)
- PRKDC (protein kinase, DNA-activated, catalytic subunit)
- KAT5 (lysine acetyltransferase 5)
- PUS7 (pseudouridine synthase 7)

Further genes annotated to more specific terms (4):
- TCF15 (transcription factor 15)
- FOXC1 (forkhead box C1)
- NFE2L2 (NFE2 like bZIP transcription factor 2)
- HSPA9 (heat shock protein family A (Hsp70) member 9)
